Organism: Homo sapiens
Source: DSigDB
Evidence: kinase inhibitor profiling, Roche panel

Targets (1):
- AURKB (aurora kinase B): Ki 1.58489 nM

Compound: Kinome_628
